Organism: Homo sapiens
Source: Harmonizome
Sets of proteins targeted by drugs by data aggregation

(R)-70 [PMID: 36171289]: HTR2A
LONOCTOCOG ALFA: F8
VARDENAFIL HYDROCHLORIDE: PDE5A
ALFENTANIL: COMT, OPN4, JAK2, OPRM1
  A member of the class of piperidines that is piperidine having a 2-(4-ethyl-5-oxo-4,5-dihydro-1H-tetrazol-1-yl)ethyl group at the 1-position as well as N-phenylpropanamido- and methoxymethyl groups at the 4-position. (Chemical Entities of Biological Interest Ontology, CHEBI_2569)
L-363,377: SSTR2
PIPECURONIUM: CHRNA2
MINIMISED RELAXIN-3 ANALOGUE 3: RXFP3, RXFP4
MK-1496: PLK1
CDK/CRK INHIBITOR: CDK6, CDK7, GSK3B
ESTRONE SULFATE: STS, PRL, SLCO1B1
COMPOUND 7 [PMID: 31381331]: ITGB8, ITGB5, ITGB6, ITGB1, ITGB3
[125I]BH-MIT1: PROKR2, PROKR1
TELOTRISTAT ETIPRATE: TPH2, TPH1
COMPOUND 36J [PMID: 21536438]: GPR119
INSL3 [A(5-26):B(7-27)]: RXFP2
COMPOUND 33 [PMID: 19364658]: MAPKAPK2, RPS6KA1, CSNK1G1, ROCK1, CHEK1
[125I]CCL11 (HUMAN): CCR3
RECOMBINANT RANTES: CCL14, CCL22, TGFBR3, ITGB2, PLAU, CXCR4
NEUROPEPTIDE Γ: TACR1
BENZYL NICOTINATE: EHMT2
MS31: SPIN1
TOLMETIN: MPO, PTGS1, PTGS2, PTGER2
CLIDINIUM BROMIDE: CHRM3, CHRM1
CERE-110: NGF
INSULIN SUSP ISOPHANE SEMISYNTHETIC PURIFIED HUMAN: INSR
GALANIN(2-29) (RAT/MOUSE): GALR1, GALR2
SALVIANOLIC ACID A: CA4, CA7, CA2
  A stilbenoid that has formula C26H22O10. (Chemical Entities of Biological Interest Ontology, CHEBI_9017)
CYCLO(7-12) DES-AA1,2,5-[GLU7,D-TRP8,IAMP9,M-I-TYR11,HHLYS12]SRIF: SSTR1
[ILE5,TRP23,TYR36]PTHRP-(1-36)-NH2 (HUMAN): PTH2R, PTH1R
DHP-103: KCNN4

Collection: DGIdb Drug Targets 2026
